Organism: Homo sapiens
Source: miEAA, Cellular miRNAome Highly expressed mature

microRNAs (11):
hsa-let-7a-5p, hsa-miR-100-5p, hsa-miR-10a-5p, hsa-miR-125a-5p, hsa-miR-125b-5p, hsa-miR-127-3p, hsa-miR-191-5p, hsa-miR-22-3p, hsa-miR-222-3p, hsa-miR-92a-3p, hsa-miR-99b-5p

microRNA set: Highly expressed in Nucleus pulposus cell
